Dimethylglycine Dehydrogenase Deficiency
Rattus norvegicus, SMPDB, Enrichment Map gene sets

Identifier: SMP0000484
Note: members projected from human orthologs

Genes (21):
Agxt, Aldh2, Amt, Cth, Dld, Dmgdh, Gamt, Gars1, Gatm, Gcat, Gnmt, Maoa, Phgdh, Psat1, Psph, Sardh, Sars1, Sds, Shmt1, Shmt2, Srr
